regulation of presynaptic dense core granule exocytosis
Macaca mulatta, Gene Ontology annotations

Any process that modulates the frequency, rate or extent of presynaptic dense core granule exocytosis.

Identifier: GO:0099161
Synonyms: regulation of presynaptic dense core vesicle exocytosis
Parent terms: is a presynaptic modulation of chemical synaptic transmission; is a regulation of calcium ion-dependent exocytosis of neurotransmitter; is a regulation of dense core granule exocytosis
Regulates: regulates presynaptic dense core vesicle exocytosis
Aspect: biological process
Evidence codes: IEA electronic annotation

Genes annotated directly (1):
- RAB3A (RAB3A, member RAS oncogene family): involved in, IEA
